# liver regeneration

Organism: Gallus gallus
Source: Gene Ontology annotations
Aspect: biological process
Evidence codes: IEA electronic annotation; ISS sequence or structural similarity

The regrowth of lost or destroyed liver.

Genes annotated directly (2):
- CEBPB (CCAAT/enhancer binding protein beta): involved in, IEA
- IL6 (interleukin 6): involved in, ISS

Identifier: GO:0097421
Parent terms: is a liver development; is a animal organ regeneration
